Set: Severe intellectual disability-poor language-strabismus-grimacing face-long fingers syndrome ORPHA:363686
Species: Homo sapiens
Database: Enrichr library Orphanet Augmented 2021
Set type: genes associated with a disease
Resource: http://www.orphadata.org/

Genes (101):
- CBL (Cbl proto-oncogene)
- PHF21A (PHD finger protein 21A)
- VPS53 (VPS53 subunit of GARP complex)
- ADNP (activity dependent neuroprotector homeobox)
- SNX27 (sorting nexin 27)
- SIK3 (SIK family kinase 3)
- POM121 (POM121 transmembrane nucleoporin)
- UBN2 (ubinuclein 2)
- EP300 (EP300 lysine acetyltransferase)
- SIN3A (SIN3 transcription regulator family member A)
- SPEN (spen family transcriptional repressor)
- BAZ2A (bromodomain adjacent to zinc finger domain 2A)
- CASC3 (CASC3 exon junction complex subunit)
- FOXJ3 (forkhead box J3)
- PRRC2B (proline rich coiled-coil 2B)
- NR2C2 (nuclear receptor subfamily 2 group C member 2)
- CREBBP (CREB binding lysine acetyltransferase)
- ANKHD1 (ankyrin repeat and KH domain containing 1)
- BPTF (bromodomain PHD finger transcription factor)
- KANSL1 (KAT8 regulatory NSL complex subunit 1)
- USP42 (ubiquitin specific peptidase 42)
- CNOT4 (CCR4-NOT transcription complex subunit 4)
- SYNRG (synergin gamma)
- R3HDM1 (R3H domain containing 1)
- ZNF142 (zinc finger protein 142)
- EMSY (EMSY transcriptional repressor, BRCA2 interacting)
- BCORL1 (BCL6 corepressor like 1)
- RERE (arginine-glutamic acid dipeptide repeats)
- SMG7 (SMG7 nonsense mediated mRNA decay factor)
- ASH1L (ASH1 like histone lysine methyltransferase)
- ATXN7 (ataxin 7)
- ZNF318 (zinc finger protein 318)
- SRRM2 (serine/arginine repetitive matrix 2)
- ZNF445 (zinc finger protein 445)
- PRRC2C (proline rich coiled-coil 2C)
- TNRC6C (trinucleotide repeat containing adaptor 6C)
- KMT2D (lysine methyltransferase 2D)
- MARF1 (meiosis regulator and mRNA stability factor 1)
- SMG1 (SMG1 nonsense mediated mRNA decay associated PI3K related kinase)
- SCAF4 (SR-related CTD associated factor 4)
- PRDM2 (PR/SET domain 2)
- SF1 (splicing factor 1)
- TAF1 (TATA-box binding protein associated factor 1)
- R3HDM2 (R3H domain containing 2)
- GON4L (gon-4 like)
- ARID1A (AT-rich interaction domain 1A)
- TET3 (tet methylcytosine dioxygenase 3)
- BICRA (BRD4 interacting chromatin remodeling complex associated protein)
- RFX7 (regulatory factor X7)
- CCNI (cyclin I)
- SRCAP (Snf2 related CREBBP activator protein)
- RBM33 (RNA binding motif protein 33)
- GPATCH8 (G-patch domain containing 8)
- TERF2 (telomeric repeat binding factor 2)
- POGZ (pogo transposable element derived with ZNF domain)
- BRAF (B-Raf proto-oncogene, serine/threonine kinase)
- POU2F1 (POU class 2 homeobox 1)
- SSH2 (slingshot protein phosphatase 2)
- SETD5 (SET domain containing 5)
- KAT6B (lysine acetyltransferase 6B)
- MEF2D (myocyte enhancer factor 2D)
- MECP2 (methyl-CpG binding protein 2)
- EPS15L1 (epidermal growth factor receptor pathway substrate 15 like 1)
- KAT6A (lysine acetyltransferase 6A)
- WNK1 (WNK lysine deficient protein kinase 1)
- SRRM1 (serine and arginine repetitive matrix 1)
- FBXL20 (F-box and leucine rich repeat protein 20)
- RUBCN (rubicon autophagy regulator)
- TNRC6B (trinucleotide repeat containing adaptor 6B)
- KMT2A (lysine methyltransferase 2A)
- CBFA2T2 (CBFA2/RUNX1 partner transcriptional co-repressor 2)
- SFSWAP (splicing factor SWAP)
- EIF4ENIF1 (eukaryotic translation initiation factor 4E nuclear import factor 1)
- POM121C (POM121 transmembrane nucleoporin C)
- GATAD2B (GATA zinc finger domain containing 2B)
- MNT (MAX network transcriptional repressor)
- NIPBL (NIPBL cohesin loading factor)
- POLR2A (RNA polymerase II subunit A)
- NCOA6 (nuclear receptor coactivator 6)
- UBXN7 (UBX domain protein 7)
- RPRD2 (regulation of nuclear pre-mRNA domain containing 2)
- AAK1 (AP2 associated kinase 1)
- ZNF592 (zinc finger protein 592)
- NUP214 (nucleoporin 214)
- BICRAL (BICRA like chromatin remodeling complex associated protein)
- SON (SON DNA and RNA binding protein)
- KMT2E (lysine methyltransferase 2E (inactive))
- HECTD4 (HECT domain E3 ubiquitin protein ligase 4)
- SPDYE16 (speedy/RINGO cell cycle regulator family member E16)
- YLPM1 (YLP motif containing 1)
- SETD1B (SET domain containing 1B, histone lysine methyltransferase)
- MIDEAS (mitotic deacetylase associated SANT domain protein)
- WAC (WW domain containing adaptor with coiled-coil)
- FAM193A (family with sequence similarity 193 member A)
- EP400 (E1A binding protein p400)
- ZNF609 (zinc finger protein 609)
- SMARCC2 (SWI/SNF related BAF chromatin remodeling complex subunit C2)
- PHF12 (PHD finger protein 12)
- BRD4 (bromodomain containing 4)
- ATXN2 (ataxin 2)
- FOXK1 (forkhead box K1)
